# Whsc1l1

Organism: Mus musculus
Source: miEAA, miRTarBase mature

microRNAs (7):
- mmu-miR-19b-3p
- mmu-miR-301b-3p
- mmu-miR-30e-5p
- mmu-miR-541-5p
- mmu-miR-340-5p
- mmu-miR-324-3p
- mmu-miR-17-5p
